NACA2
Homo sapiens, Enrichr library huMAP

Set type: proteins that physically interact with the named protein or belong to its complex
Resource: http://proteincomplexes.org/

Genes (20):
BTF3 CALU DLST EEF1G G3BP2 PTGES3 RCN1 RPL12 RPL21 RPL23 RPL23A RPL39 RPL6 RPLP0 RPLP2 RPS15A RPS19 RPS3 RPSA YBX1
